# Ras Pathway

Organism: Mus musculus
Source: PANTHER Pathway, Enrichment Map gene sets
Note: members projected from human orthologs

Genes (66):
Akt1 Akt3 Araf Atf2 Braf Elk1 Ets1 Exoc2 Grb2 Gsk3a Gsk3b Hras Jun Kras Map2k1 Map2k2 Map2k3 Map2k4 Map2k6 Map2k7 Map3k1 Map3k4 Mapk1 Mapk10 Mapk11
Mapk12 Mapk13 Mapk14 Mapk3 Mapk8 Mapk9 Mapkapk2 Mapkapk3 Nras Pak1 Pak2 Pak3 Pdpk1 Pik3c3 Pik3ca Pik3cb Pik3cd Pld1 Pld2 Rac1 Rac2 Rac3 Raf1 Rala Ralb
Ralgds Rgl1 Rhoa Rhob Rhoc Rps6ka1 Rps6ka2 Rps6ka3 Rps6ka6 Shc1 Sos1 Sos2 Srf Stat1 Stat3 Tiam1

Identifier: P04393
